# Atm (ataxia telangiectasia mutated)

Organism: Mus musculus
Source: ChIP-Atlas target genes
Method: ChIP-seq peaks within 1 kb of the transcription start site, averaged over public experiments; at most 1,000 genes are listed

Genes ranked by mean peak score (12):
Asmt, Oasl1, Sspn, Trp53, Tnfsf4, Pink1, Cxcl15, Sod2, Myc, Bmi1, Ephb1, Ddit4
